Organism: Homo sapiens
Source: GTRD 20.06 (part 6 of 7)
Method: at least one ChIP-seq meta-cluster of the factor in the promoter, -1000 to +100 bp from the transcription start site

Bound genes, continued:
RBMS3, HELB, NRAS, BX255925.1, STX3, TTI2, CRPPA-AS1, MTX1, GAS8-AS1, GLUD2, ARID1B, RAB3IP, ENSG00000276087, PISD, ENSG00000272104, CUBN, COXFA4L3, TMEM65, LILRB1, SLC39A1, RPS21, MTFR1, RNU6-15P, ENOSF1, AC021016.2,
DYNLT4, FEM1B, OTUB2, NPHP1, REEP3, DNMT3B, FTO, EIF2B1, RELB, ENSG00000228703, RB1CC1, ENSG00000248884, RIPOR2, MIR548Z, H2AC21, CD63-AS1, TMEM14B-DT, ENSG00000267261, SCARNA2, SMPD4, ZKSCAN5, ACTN3, FAM174A-DT, KCTD14, NDUFV2,
LOC124901619, AC233266.2, KISS1R, DRC12, TNFRSF6B, NFRKB, PTPRM, LARP7, PKNOX2, CDNF, RNY1, COL13A1, FAM86FP, RPAIN, RN7SL1, ENSG00000184414, MIR762HG, ARHGAP11A, RPL28, RPS2P39, MED10, TRDD3, PIK3R4, C5, INTS3,
NR1H3, AC010223.1, PAPPA2, SCMH1-DT, RSRC1, ENSG00000280331, GNAO1, MRPL44, PDXDC2P-NPIPB14P, TRAPPC5, RNU6-689P, B3GAT1-DT, MS4A6A, MIPEP, HNRNPUL2, SLC22A5, C2CD3, ENSG00000236894, TM4SF1, FNIP2, SEC61B, PPP4R3B-DT, FNDC11, GFOD1, HBP1,
AC012508.2, DIAPH1, ENSG00000260148, SIPA1L2, DPYSL2, ABR, SCARB1, ENSG00000226853, MAGED1, MRPS30, IL20, CT62, CIRSR, TBCK, STAP2, APOBEC3G, TMEM14A, MRPL47, NOXA1, SEPTIN7, GPR146, ITGB6, ENSG00000235045, LINC01775, NMU,
AC112220.2, TMC1, DRD2, RPL27AP7, EVA1B, LPIN1, IRAK2, MIR4487, TNS3, IFNAR1, COLGALT2, ZWILCH, AC100835.1, GJD2-DT, AL139246.4, FKBP2, CYP4V2, SHOC2, ENSG00000249565, B2M, MAPK11, ENSG00000231888, CD81-AS1, TSC22D2, AUH,
MTHFS, CLDN23, DPF2, AHI1-DT, ENSG00000225511, ENSG00000273340, RPS6KA3, RAB3GAP2, KRT32, AL391421.1, STX19, DRC2, MAGEC1, TFCP2L1, ENSG00000260103, PEAK1, NQO1, ADCYAP1, PPM1H, STARD10, ENSG00000267022, LOC124900321, AC097724.1, ENSG00000225906, LRP1B,
THAP12P8, ZNF704, TEX38, NDUFV1, ENSG00000273512, RAD51-AS1, MINCR, LINC00940, LOC101928924, ENSG00000260395, ENSG00000235988, MIR6816, AC010327.5, LINC01704, RTKN2, ENSG00000226644, PCMT1, ENSG00000256464, TMBIM6, SSPN-AS1, TMEM101, ENSG00000233871, POFUT1, PHKB, C16orf95,
RNU6-678P, PDE4DIPP6, CLMB, PCCB, MBTPS1, RASA2, PTCD3, IL2RB, PYM1, ITGAE, TOP1MT, WNK2, ISY1, UNC93B1, ZDHHC8, ENSG00000278912, ANTKMT, ENSG00000215158, DBI, GARS1, EGLN3, BRME1, AL022315.1, TMEM50A, RPS6,
ENSG00000213904, AC009560.1, CCDC30, WDR41, CDK2AP2, UBR2, SLFN12, CCDC3, HEATR1, PPM1N, AC013472.2, SMIM15, LINC03126, TAFA2, SBDS, RIBC2, COL20A1, RNU6-332P, AAMP, CCDC90B, PHYKPL, TWSG1-DT, ENSG00000283563, SMIM10, AC009088.2,
ZFAND4, MRPS18A, BIRC5, AC073050.1, BATF2, ENSG00000258924, MMS19, ENSG00000227215, AGO3, LINC01686, ARHGEF11, ENSG00000235042, ENSG00000262879, AL592071.1, ZNF221, MLF2, ENSG00000248231, PARGP1, BRINP2, PRMT2, TMEM64, CASK, RPL36P17, MIR6815, LAMC2,
UBE2Q2, APCDD1L-DT, MIR3147HG, NEURL4, SNORA63, ENSG00000217488, AC244090.3, XKR4-AS1, ENSG00000279809, ATP1A1, STRAP, SLC25A37, TCF4, MESP1, DST, AC103843.1, HIVEP2, SPMIP5, HSDL1, RIMKLB, FAM41C, H2AC6, SH3GLB1, ECHDC3, DYRK4,
ENSG00000226445, AHNAK, ERMARD, EFCAB10-AS1, TRNP1, LAD1, ATP5PF, EMILIN2, SSPOP, AC072062.1, EOLA2, AMOTL2, DYNC1LI2, ENSG00000224311, ENSG00000278982, ZNF589, TIMM44, MYCBP2, MVD, SETDB2, MRPL28, RPL23A, TERT, TIMM13, RTN3,
EIF2S3, CASTOR2, ALDH1L1, DNAL1, MACC1, EFL1, EPHX1, SPAG16, HTR7P1, ENSG00000225422, RPSAP44, SNAP25, RPL19P1, AC135782.3, MAPKAPK5-AS1, TMCO6, KIAA0513, ADAD2, GNAQ, TH2LCRR, TACR2, ENSG00000267334, AC107294.3, METTL23, RNU6-92P,
RPL7L1, BTG4, SF3B2, FAM50A, SLC5A11, RPS8, CBX8, ENSG00000280394, NAIF1, BMI1, DDX39B, LINC01629, AC137630.3, AC090115.1, MIMS2, SLC37A1, PREP, RNA5SP308, DOCK2, AATBC, AC004471.1, SRXN1, NRG2, MELTF, AL031595.2,
ENSG00000274547, AK1, SBF2-AS1, CAND1, MIR320A, RPS2, VAMP1, TLE3, LRP2BP, SCRT1, AC103876.1, TEN1-CDK3, SPATA41, ASCC2, FHL1P1, STPG2, SETP11, ENSG00000259784, ZNF816, LERFS, ZNF536, NVL, AC108136.1, LOC124900268, ACCS,
RNU6-1031P, TRIM9, KCTD18, CDK9, RPL37P9, LINC01770, ENSG00000280159, SDAD1, HEATR3, HSPA4L, ENSG00000276784, FOSB, LINC00898, ENSG00000270347, AC008705.2, CLPX, ANKHD1-EIF4EBP3, SACK1G, SLC25A40, ZFP91, SEC22C, FNDC5, KCNK2, EOLA1-DT, NOVA1,
KRT2, ACD, WFS1, RBM8A, CELF2, KRT18P12, CDIP1, GCC2-AS1, ATP6V0E1P1, PELP1, CEP83, ENSG00000257052, NME5, GPN3, ENSG00000234784, ENSG00000240063, TMEM218, TCHHL1, COX7CP3, RAVER2, MIR4762, ENSG00000259053, AC087289.2, TUBG2, MITD1,
SENP2, LRCH1, DGAT2, STX18, RBM15B, DLEU2, ALG1L9P, NEXN-AS1, DTX1, MRPL17, MIR6076, KREMEN2, ATOX1, SRSF11, SFI1, ENSG00000232065, SDHD, EPN2, EGR4, ENSG00000269019, ASXL1, INSIG1, ENSG00000188223, DIS3L2, RARA,
ENSG00000260113, CASC17, SLC25A11, ENSG00000283515, ZNF32, TMED1, ENSG00000229068, MCTS1, PRAC2, LOC101929106, TMEM86A, ALG1L10P, TPM2, ING3, ENSG00000176378, SIAE, DMGDH, ENSG00000204121, HCG27, CFAP74, ADAM18, RELL1, RARRES2P9, CELF5, RANBP6,
RFC5, ENSG00000229989, UBE2A, KRT80, DBN1, HRH2, LINC02684, ENSG00000225402, LINC00174, ATP6V1F, DDX18, ENSG00000253760, ENSG00000169093, NNMT, CYP4F22, EXOC1, S100A7A, GSK3B-DT, SETD2, CCDC17, APBB1IP, SLC35E3, PRICKLE2-DT, GNL2, HNF1B,
VPS37D, ENSG00000258981, GLRX, RPL7AP6, PLOD1, ENSG00000250264, AL512488.1, ATP5PO, NTMT1, SDC4, AC079610.1, TRIM62, CDK5R2, KATNBL1, ZNF473, MAPT, TMEM184A, NDUFS2, ENSG00000228450, SPOCK1, AC107027.3, AC020765.2, AC099344.2, MIR3661, RDM1,
SMARCD1, CTXND1, SKI, TM7SF3, TTLL1, APOO, CRPPA, XXYLT1, RANBP17, ENSG00000229947, DYNC1LI1, ISLR2, RCCD1, HAUS8, MIR124-1HG, RAPGEF2, VWA7, AVEN, MIR4521, HSPD1, SH3GL3, BANK1, TMEM52B, LIMCH1, CXCL12,
AP000426.1, PRSS16, GNS, BAG5, MIR7155, LPCAT3, ENSG00000280232, UBE2T, DHRS7, AL589765.7, POGK, MEAK7, GAS7, ADAMTS7P1, ENSG00000231441, EEF1G, NOVA2, C2-AS1, LTAP1, NCOR1, METTL4, YKT6, NSUN5, DCAF1, COL21A1,
FAM169A, LINC01359, IRF2-DT, VPS37C, ASIP, ENSG00000271980, ENSG00000228175, PTCHD4, ALDH1A2, SEMA6C, SCAI, SUCLG2, ARL15, MORC2, RTBDN-AS1, EMG1, AC013762.1, TMEM82, EPIC1, CCNG2, ISG20L2, TNFSF12-TNFSF13, VIM-AS1, SKA1, ATG10,
ENSG00000231808, ANO4, ENSG00000256742, KITLG, ENTREP1, SENP5, LINC01108, UQCRC1, LINC01179, ARL14EP, ENSG00000231933, GJC3, MPHOSPH10P1, LINC01969, ENSG00000231471, ZZEF1, LINC00654, C17orf113, OSBPL7, RNU7-155P, STT3B, AC007566.1, ENSG00000270761, SLCO2A1, LINC02356,
FAM157A, EXTL2, TMA16, ENSG00000278004, GABRP, AP5Z1, SLC30A6, CHRNA5, IFT140, NOL9, DKK2, BPHL, AC123595.1, ENSG00000219085, ENSG00000259521, TRPC6, AQP6, EFNA4, ENSG00000254638, ANXA5, RGS9BP, ERVMER34-1, AL162274.1, BISPR, MGAM2,
ENSG00000253312, ACY1, CDYL-AS1, EN1, TEX14BP, ZNF519, AP002770.1, MIR193BHG, WDR83OS, SYNE4, HCG20, CERK, OLIG1, ENSG00000229388, TMEM126A, AKIRIN1, GRHPR, DARS2, DOCK5, URAD, VMP1, ENSG00000258982, PDILT, ZNF780A, MOXD1,
ENSG00000253966, DDIAS, RAB30-DT, ETNPPL, LINC00336, AP4S1, SIPA1, KGD4, EXPH5, TMEM208, BCL9, ENOPH1, DDX47, AL392046.1, ENSG00000275945, AC093523.1, DMAC2L, STK25, AL158152.2, ENSG00000266950, ENSG00000272523, PCGF1, RPS3AP8, PRKCH, ZNF562,
ANAPC1, ENSG00000267280, ENSG00000230565, ENSG00000283142, FIP1L1, ENSG00000226314, USP45, RNA5SP204, VPS26C, ENSG00000279275, AC133552.5, PIGN, TXNRD2, IL11RA, SP100, CREB5, RNU6-1328P, AKAP9, PIP4K2C, ZNF407-AS1, CYB5R3, PIP5K1B, IQCH-AS1, DHX35, ENSG00000283679,
ZFP69B, PPIG, TAF4B, ASNS, AC092336.1, MIR6771, LOC105379109, ATM, VN1R11P, ZNRF2, TXLNG, PMAIP1, POU2AF3, TMEM184C, ZBTB44-DT, ENSG00000197182, CD84, PPP1R2, HSCB, JUND, ENSG00000258359, NT5C1A, ZFAT, NUP133, AC021016.3,
ZFAND1, BANF1, WWP2, AC104350.1, AL138760.1, ENSG00000274775, TMEM219, RN7SL560P, ARFGAP3, ENSG00000280649, HID1, ENSG00000124224, TBL2, PPIL4, SBF1, ENSG00000241143, PRRG4, H2BC18, SMARCAL1, KIF25, AC104823.1, LTB4R, AP000692.2, CLCN4, GNG12,
SH2D3A, ZBTB14, GAS1, EIF4A3, PSMC6, AC010997.5, IGFL4, TENM4, SREK1, LINC02652, NHLRC3, TRAF7, MRPS28, ADAR, CWC27, POFUT3, AC016999.1, ENSG00000232750, HSPBAP1, RPL36A-HNRNPH2, COG5, PAX2, PCYT1A, UPF2, LRRCC1,
SLC67A2, ENSG00000272172, EMC3, AHCYL1, NCOA6, ELF3, LMBR1L, AC010542.2, MYORG, RN7SKP277, TNFAIP2, MED12, RABAC1, TPCN1, SNORD41, MAJIN, MOB3A, LOC124905065, KIAA0232, LSM5, SLC25A1, AC087633.1, YJEFN3, HOXC-AS2, LOC105369885,
CFAP58, TLDC2, LOC105372348, SNORD2, AL096701.3, ENSG00000279372, MIR6738, ENSG00000267618, TMOD3, PDGFD, VWA5A, PER1, RSF1, SRP68, CAMTA2, FAM219B, ABCA2, FKBP11, ENSG00000255872, STAC, KIF1C, SCRT2, STAM-DT, ASNSD1, MTERF4,
ZNF34, ZNF282, ANKRD34B, SMARCA2, AL390195.2, NDUFA3, PAM16, LOC124903574, JPH2, LOC101928965, MED15P9, LRRN4, SPACA5, DISP2, SEC63, ENSG00000242444, SPATC1L, ZPR1, NLGN4X, RHOU, DZIP1L, FOXL2NB, AC011481.1, PLA2G4C, TRRAP,
SNHG11, ENSG00000244627, SEMA4D, AC109992.2, ENSG00000181741, AC134349.1, ENSG00000241641, MEX3D, AL512604.3, PYGO2, SYNGR2, ENSG00000269307, SSBP4, SIRT2, UQCRH, LGALSL, MBL1P, UBE2F, SGK2, LOC105371430, UCP2, LOC124904546, ENSG00000269460, HAR1B, MICA,
KDM1B, AL589935.1, ZSCAN31, UBN1, PSME3IP1, LINC02936, ARK2N, ERV3-1, SLC25A15, ENSG00000253180, TCEANC2, NHP2, DAD1, WWP1-AS1, SSMEM1, MIR616, FASTK, CCNK, MLECP1, MAN1B1-DT, FOXJ1, OSTF1, F3, RPL37, LOC101927557,
HTR1B, TEAD1, AC008763.1, ZNF527, ENSG00000241202, ENSG00000248925, ENSG00000259630, ENSG00000224579, STX2, C1QTNF3-AMACR, HDAC11-AS1, TGIF2-RAB5IF, ORAI1, ENSG00000276609, PEX19, AP001107.3, ENSG00000223866, PACS1, PGBD1, CHKB-CPT1B, TMEM168, FGF19, PTBP1, NYAP2, SNX25,
TMLHE, AC015936.2, TCF20, ENSG00000233915, ENSG00000215440, GADL1, CGB1, AC012363.2, CAPN1, PTPRF, TMEM182, SNX19P4, KMO, ALDH18A1, ENSG00000245904, FBN1, LINC01233, SERTM1, ZNF875, IL1R1, LINC02912, AP001266.2, CATSPER2P1, AL021578.1, MRPS31P1,
AGRN, SMC3, HACD4, LOC105374974, TBC1D30, C1QTNF4, DBNDD1, LOC401703, VWA3B, AP001458.1, HMGCR, GMPS, YDJC, RPL23AP34, NAALADL2, VEGFA, RPL23AP82, KLF1, PLSCR5, ENSG00000235357, PSMF1, ENSG00000254552, AC025442.1, ENSG00000176243, AL139230.1,
TRIB2, LINC02742, VOPP1, BCL2L2-PABPN1, RPL32, TRAPPC6B, LINC02282, APPBP2, WDR81, ENSG00000218574, PSMD13, CX3CR1, PSEN1, ZNF318, G3BP2, HK2, ABCC4, POMP, COQ3, C2orf69, PIR, ATG16L2, AC103952.1, ENSG00000218313, USH1G,
SLC25A6, GPRC5D, WNT6, ANKRD10, IFT74, PDE7B, ZNF26, FAABTP, ENSG00000215297, NTSR1, EHD4, HAUS5-DT, AC080129.1, HSDL2, FOS, DNASE1, CFAP276, GLI4, RBMS3-AS3, DNASE2, NAGLU, BEGAIN, LINC00667, ENSG00000253528, AC006487.2,
ENSG00000235159, FHOD3, BRWD3, KAT7P1, ATP6V1D, MED6, EML4, ENSG00000269476, PHACTR1, ENSG00000270024, ENSG00000213160, ALKBH2, B3GNT3, TRIM7, RAMACL, PCF11, CUL3, YWHAZ, ENSG00000267858, NIFKP1, DPAGT1, KCTD15, SVIL, SLC27A6, DSG2,
LYPLAL1-DT, DEFB124, ENSG00000232807, ZMIZ1-AS1, MCM3, TPP1, PLCL1, B3GALNT2, CIC, NDST3, CCNE2, HSD17B1-AS1, DUSP13B, DUSP11, SLC46A3, MRPL32, RAB6A, PANK1, LOC124901508, ZNF141, CNOT7, FAM167B, POLR3D, ENSG00000246334, ENSG00000225808,
AP002761.4, ENSG00000237268, GNAT1, ENSG00000227486, FHIP2B, IRF3, DHX38, CAP2, SUGT1P4-STRA6LP-CCDC180, ENSG00000274212, NTHL1, TMEM9, CCNO, ENSG00000268790, SEMA3G, RPS7P1, AC244453.2, IFT46, ADORA1, TBC1D2, RNA5SP409, LOC100533628, ENSG00000251015, ENSG00000229616, RTN4R,
CCDC9, ZNF426-DT, ENSG00000225969, UBTF, FADS2, ENSG00000280367, AP000864.1, MRPS33, MIR4466, USP38, HEBP2, PSMB10, ENSG00000205955, ZNF143-AS1, ARMH1, TMEM109-DT, PLPPR2, GLRX3, JPT2, STYX, NUDT9, ENSG00000266929, ENSG00000279962, ZKSCAN7, BBS7-DT,
ZAR1L, C1orf52, ENSG00000253133, SPIB, SACK1F, MAU2, SNIP1, PFN2, POU3F1, TBL1XR1, CLEC4OP, ACTR10, MIR548H1, TRIP13, ZNF621, NPR1, TM4SF19-AS1, RPS4X, LINC02725, ENSG00000231585, ATG12, LINC01485, LOC124901521, IL13, ENSG00000224563,
NBEAL2, ENSG00000276958, SLC2A8, NASP, BDNF-AS, ENSG00000279277, HSD17B3, KLHL17, AL391095.3, ENSG00000270664, ENSG00000271430, RPL31P55, ERFL, MIR4470, ENSG00000253915, LOC105372988, ASXL2, AP3B1, YPEL3-DT, TMEM106B, ADGRA2, AMBRA1, BNIP1, SMAD6, MARK3,
SPACA9, ENSG00000250850, CFAP54, PLD6, ENSG00000145391, C2CD4D, TRD-AS1, MPV17, AP4B1, PTK2, LOC100422399, CD48, DMRT1, MAP3K20, PIK3CB, DHFR2, PCBD1, SNORA50C, LINC02756, ENTREP2, TUBB8, RIMKLA, FAXDC2, ENSG00000234274, CCDC91,
CRLF1, LDLRAD4, SLC2A3, IFT20, TENM2, AC005614.1, ITPKA, TTC5, STX12, APOBEC3D, HNRNPA3, DPY19L2, CACNG4, SPEF2, CWC15, ENSG00000229291, PGAP6, TMOD1, ENSG00000263620, OSBPL8, AMFR, AL356277.2, PRSS27, CLDN1, CAPZA1,
SEPTIN4, GABARAPL2, TTC39A, H4C12, ENSG00000241754, LINC02321, P2RX7, MT-CYB, HMMR, ZNF175, TMEM132E, RARA-AS1, NCF2, RAD9A, WIPI2, RPL39L, ALDOC, NEURL2, Y_RNA, PRMT7, AC091962.1, RXFP3, VDR, AC006581.1, POPDC3,
GRK6, ENSG00000246263, ZNF227, AC006076.1, ZNF302, LINC02130, ENSG00000233225, UBFD1, AARD, UFSP2, TMEM169, AKAP8P1, LMO7-AS1, KIF27, PADI1, AC013468.1, LINC00885, RABGAP1, MKNK2, ENSG00000239828, ENSG00000283263, MTND2P28, STK11IP, UBQLN1, CT55,
GAB1, AC008060.2, RSL24D1, FRG1BP, ENSG00000253290, LOC105370906, ENSG00000253885, MOCS1, PRKACB, ENSG00000233529, CFAP251, ENSG00000163156, USB1, ENSG00000251682, ASB6, AL020997.3, ENSG00000251322, ARHGAP17, ENSG00000227028, ENSG00000225098, STXBP5, DMTF1, MGAT4EP, ENSG00000281635, GPR35,
ENSG00000279591, HPCA, TRMT1L, EIF4E3, RAPSN, SLC35A2, TLCD4-RWDD3, FAM156A, NIPAL4, SUB1, AC006213.2, KIFC1, DPH5-DT, AP1M1, AC007491.1, PGLS-DT, ENSG00000255369, ENSG00000253125, RPL37A-DT, ZBTB8A, PART1, MIR3619, HTT-AS, SNORA10, DCLRE1A,
GATAD1, RNF19B, ZNF687-AS1, LOXL2, TRIM4, AIP, LINC02166, SRSF5, MRAP2, LYPLA2, CHKA, LOC124904695, LRP11, ENSG00000223485, GADD45G, AL592494.2, HNRNPK, DNAH6, P2RY11, AL139807.1, DYNLRB2, SSX2IP, ENSG00000260924, FBXW11, ENSG00000277809,
LOC102724087, YAE1, VPS13B, LOC105370586, RHOQ, ZNF74, SLPI, GOLM1, SALL2, GATM, ENSG00000282206, AC006483.2, AKAP2, DNAJA1, ENSG00000225442, BAIAP2L1, SNORA13, EMID1, FOXRED1, ENSG00000280302, DCPS, CD200, ZNF202, ENSG00000249996, ENSG00000267827,
GPR39, BCKDHA, LINC01767, AKAP8L, SF3A2, SELENOW, COG6, DDB2, FAM199X, PRDM6-AS1, LRRC57, IRX4, ENSG00000259115, SPRYD3, MIR6797, LIPE, ZBTB26, AXL, PDK2, ERLIN1, ST6GALNAC4, HSPA8, SNORA71D, PCBP3, AASDH,
APIP, ZFYVE19, AC025580.3, CENPV, NFATC1, CMTM6, RBM15, TAF12, AL445309.1, RNA5SP75, LINC00886, ENSG00000217862, ZNF12, PDHX, AL355472.2, CBX6, NAPB, TCF12, SPATA2, ENSG00000229083, CDK18, MRC2, SDC3, LOC124902860, RCN2,
PAPSS1, AL157414.1, RABGEF1, HLA-DMA, NDEL1, ENSG00000251298, ENSG00000229498, CBR3-AS1, EIF4EBP2, ENSG00000185041, ENSG00000255663, ENSG00000248145, TIAM1, NELFCD, MIR193A, WBP1, CALCR, NFIC, METTL14, EXTL1, ZBTB11, CYREN, HEY1, TRIM14, HNMT,
ZNF485, CPNE5, ZNF891, SLC25A53, RPS10-NUDT3, BLTP3A, AC011815.1, GTF3C6, TTYH2, ASIC2, ENSG00000272384, AC096666.1, ENSG00000232104, HCN4, TOMM20, RWDD2B, FZD10-AS1, IQCK, KLHL24, ENSG00000265982, AC245884.8, GNB1L, C18orf32, HOXD11, PDSS2,
ENSG00000239332, RNPS1, DBX2, ENSG00000235050, RPUSD4, C8orf58, CIDECP1, LOC100421093, ENSG00000231711, ZSWIM6, PRKCI, ALG2, SNX3, ENSG00000224616, ENSG00000227438, ENSG00000214439, NPEPPSP1, ARFIP2, POLG, MPZL1, MIR3935, ZFAND6, TTC23L, ENSG00000228330, TMEM200B,
GABPB1, DCP1B, TMEM220, ENSG00000278400, JPT1, GYG2, ENSG00000236540, ENSG00000259910, DDX19A-DT, PDXDC1, AC090527.3, LNX1, LRRC37A3, ITGB8, MBNL1, AC008443.3, ENSG00000283580, AC087276.2, VKORC1, PRKAG3, CCDC171, AC013480.1, IGSF23, MIR4289, ENSG00000272969,
AC016876.3, CFAP96, FIBCD1, GALNT6, GAS2L3, NFIX, ARL8A, F7, EXTL3-AS1, ENSG00000277766, C17orf114, LINC01671, CTNNB1, RNF32-DT, ENSG00000253720, RASIP1, Z98752.4, ENSG00000264914, LINC02798, SNRPG, DIO3OS, AC114489.1, PSKH2, ENSG00000255104, AL592166.1,
DYNLT2B, ADD3-AS1, AC012313.9, LINC02202, AC002384.1, AC064807.3, CD247, MAP2K4, PPP1R13L, BBC3, AC119427.1, AP000547.3, GPR63, MICU2, LRRC27, AL161729.2, MIR4428, PLEKHO1, MYCL, SOS2, SOD1P2, AC004973.1, ENSG00000253884, CHSY1, ENSG00000270549,
SLC60A2-DT, MYG1, NICOL1, ZDHHC8BP, TPT1, ITGA6, LOC101927259, SCAT1, RN7SL57P, NAA35, SP110, KLF8, TMEM132B, ATRAID, CDC20-DT, PFKM, EEF1AKMT3, AL049840.4, LRIG3-DT, DERA, THUMPD3, BCAR3, RPL36AP37, ENSG00000218793, ELMOD1,
RNU6ATAC16P, HOXA9, LOC105374655, AKAP5, DPY19L2P3, CMIP, AC073508.3, MSI2, TMEM120A, PRKX-AS1, ELK1, CABP4, OTUD7A, AL034349.1, ISY1-RAB43, STARD5, SMG8, EXOC3, CASP10, SUSD1, NIPA2, CEP350, RMP24, NAV3, MEF2A,
OIP5-AS1, MRPS2, ECPAS, MRPL11, TCAP, ERI3, CSKMT, ANAPC5, ENSG00000174840, RNU6-1224P, CEBPG, AKIP1, FRS2, RN7SKP250, LOC124904917, KANK2, PITPNM3, LOC124902108, AP1S2, LIMD1, SKOR1-AS1, ABCA3, AL136295.7, POLR1G, MCMBP,
POLD2, HERPUD1, RNU6-1092P, PRDM16, SH3PXD2A-AS1, WRNIP1, KCNV1, ENSG00000145075, BCL2L12, MIR335, KLRG1, C11orf65, LINC02541, CDK19, AL160408.3, ZFP36L2, ENSG00000273701, ENSG00000183514, RCN1, PLXNA1, ATXN7L1, AP003717.1, CUL4A, CAV2, C3orf38,
ENSG00000272663, TBC1D22A, TMEM63C, ENSG00000270872, NCOA1, RNU6-107P, AC010997.2, MCU, ENSG00000230284, AC127024.2, ALKBH7, HSPA5-DT, GRIK4, MMP23B, TMEM62, TMEM121B, SLC8B1, TMED3, SLC16A3, PCM1, SPRING1, LOC105372066, PRPS2, AP003031.1, TFAP2C,
DPYSL4, ENSG00000230398, ENSG00000272894, ENSG00000225850, NFKBIZ, APCDD1, ENSG00000254607, RNU6-45P, PLPPR1, ZNF433-AS1, ERC1, CASP3, ENSG00000225978, AL139035.1, INTS14, LINC02739, PHKBP1, CNOT10, LARP4B, ENSG00000254554, ENSG00000273137, BECN1, ENSG00000279320, CREB3L2-AS1, TMEM217,
AC068389.2, PLEKHN1, TNS4, HSF1, HOXA5, GAL3ST3, MIR4492, ENSG00000250114, PDE4D, ASPN, FAM229B, COA8, SMIM7, CDK17, TRPV1, UBE2L3, DHX9, AL109976.1, NOP16, NEK2, ZBTB12, LARGE2, PAF1, SNORA63C, TCF19,
KLC4, ELOA-AS1, ATP13A2, BCCIP, UBXN10-AS1, SCAND3, GGN, AL117382.2, SNRPA1, EPS8L3, KDM1A, ENSG00000260156, ENSG00000237672, LINC02791, PPA2, ENSG00000149557, TRAF4, NUDT18, ENSG00000233483, TMOD2, ZBTB44, TXNRD3NB-1, ENSG00000215893, LOC105372558, RAPGEFL1,
ZBTB47, AP007216.1, OR10J2P, RN7SL170P, FHL1, RNU6-7, LINC01318, FGFR1, GPR85, UNCX, CC2D2B, CALB2, PGAM1P3, AC108134.2, PAQR5-DT, BEND6, SRP72P2, DIABLO, LSM2P1, ENSG00000257800, AL023881.1, ANXA2R-AS1, ZC3H4, CEP72, ENSG00000259161,
OCLN, B3GNT2, OVAAL, PNKP, AL118558.3, CBX3P2, ATP6V0D1-DT, DUSP2, PLEKHG1, ARHGEF10, TSPAN8, PUS1, TCEAL1, LDAH, MED11, CTBP1-DT, TRAF1, LINC02927, CSGALNACT2, ZCCHC9, AL590787.1, ENSG00000256248, FCHSD1, AP003068.1, RFX7,
LINC01619, TNFAIP1, PAPLN, NSUN3, MTA1-DT, RNLS, ENSG00000267456, SYT14, SLC9A7, ILDR1, RDH16, ENSG00000267490, AL603756.1, DNLZ, ENSG00000227036, ALG1, ENSG00000221081, ENSG00000283179, PRDM2, VRK3, PCBP4, CRBN, ADD2, AC005537.1, SH3RF3,
ENTPD6, MCUR1, AC127521.1, AC145207.2, EDN1, ENSG00000224647, OVOL2, AP006219.1, GAMT, TTC6, BTD, VMA21, MRPL1, CLN3, SPATS2L, KPNA1, PNRC1, AMZ1, DYNLL2, AL033379.1, CECR3, FXYD6-FXYD2, ENSG00000230157, MIR4435-2, UQCRFS1-DT,
PIK3R5-DT, BMPR1A, SPESP1, TTC9, AP001267.2, MFSD1, AC087752.4, LURAP1, FAM174A, FBXL8, PPHLN1, FAM133B, ZNF718, DAPK3, ENSG00000264876, BNC2-AS1, LDHD, RARB, PIGS, RNU4-10P, LIN7B, ENSG00000184068, SOCS2, IDS, ENSG00000266202,
CSNK1G2, RNF212B, ZNF510, ALOX12, IL1R1-AS1, CNTN4, SYT3, SOX2-OT, LRRC28, MIR6081, ENSG00000196951, ENSG00000213032, ENSG00000230482, IGFBP2, RRM2, ENSG00000248121, LOC100130587, SHH, AC002550.2, IGLV1-36, AC015726.1, ADPRH, ENSG00000266885, TRIM44, AL390718.1,
EIF4EBP1, AC008669.1, MIR4449, ENSG00000259788, SHMT1, SMIM36, ATF6, TIMM23B, KCND2, NR4A2, USP3-AS1, GTF2A2, ENSG00000258568, ATP8A2, IL17RB, DDHD1-DT, ENSG00000228506, ENSG00000259003, AL513314.1, PTPRS, ENSG00000255010, BBS5, AL392172.1, TCP1, LOC105373888,
DYSF, KRABD1-AS1, ACTN1-DT, HASPIN, ANKZF1, FAM242A, MAML1, ENSG00000234819, EN2-DT, C19orf53, SLC7A7, RNU6-1147P, BASP1, AL139241.1, TMEM79, ZBTB1, PXN, AL133320.2, CRHR1, ECEL1P2, CD302, RNA5SP299, ADHFE1, SOWAHA, ENSG00000237174,
AC003965.2, POLR2H, SLC16A1P1, ENSG00000223799, DGCR5-1, ENSG00000253981, POMK, ZBTB4, ENSG00000203709, ENSG00000238123, CYP3A51P, SLC27A4, ZNF827, KTN1-AS1, NAA80, FGF22, TIMCC, FUCA2, USE1, LINC01266, CASTOR3P, CCDC15, CACNA2D4, PPFIBP1, SF1,
MASP1, SNRNP27, SAMD5, CSE1L-DT, NPL, RNF167, ACADM, AP004609.1, MMP20-AS1, FABP12, KCNB1, ZNF155, LLPH, PABPN1, NHERF1, ANKRD13A, AC128709.3, TIMELESS, EBAG9, RNU6-84P, ANAPC16, ARMC3, MIF4GD, H3-3A, TPGS2,
NELFE, NUDT5, ENSG00000205622, AP1G2, CCDC186, SMIM12, AC079313.2, CHADL, LINC00426, CROCC, KRT18P55, ENSG00000271025, SLC18B1, AC005324.5, AC243773.1, ENDOG, CYSRT1, RPS18P3, LY86, ENSG00000231005, REST, CFDP1, AC100830.2, MAVS, DEK,
ENSG00000111850, RPP25, DACT3, ZNF77, ARMCX5-GPRASP2, KRTAP4-8, XKR5, BCR, CEBPZOS, ENSG00000176289, ITGA3, TSN, PNN, SHROOM3, SERHL, H2BC17, EXOSC5, LOC101929270, LINC00939, SGMS1, DUSP3, ATP8B1, AC010913.1, MYO1D, LINC02872,
ENSG00000224447, BRSK1, ENSG00000261431, PDE4C, LINC01779, NRG4, SOCS7, ZBTB22, ENSG00000280326, FILIP1L, AL357033.3, AL158835.2, WDR55, DOCK3, DUS4L, WASH5P, SEPTIN10, FMR1-AS1, AMN1-AS1, TAF1A-AS1, ENSG00000279689, DCAF7, FHIP1A, NR2F6, BCAS2,
GABBR1, IFI6, TP53TG1, AC002310.2, NT5C2, ARRB1, CANX, ENSG00000212127, HMGB1P39, LOC338694, ENSG00000277502, RN7SKP192, TIMM21, CMTM3, ADGRL3, AC007405.2, VTRNA1-1, ENSG00000268804, G6PC3, PLAC9P1, RNU1-64P, BBS7, RNU6-471P, HSPB9, GPR6,
AL591845.1, NPY1R, DROSHA, TNRC6A, RNU2-51P, RN7SL745P, GINS4, MLH1, AKAP10, MIGA2, AL445218.1, CCDC13, ZYG11A, AC005332.4, PLEKHF2, ZBTB37, LURAP1L, PEAR1, EED, CCBE1, FBLN7, AC034229.4, SLC47A1P1, RPL17, ENSG00000272772,
HYAL3, ENSG00000255949, PORCN-DT, RAB37, AC110285.6, ENSG00000277971, MR1, AC012409.4, CCDC50, MIR3124, RNF145, CATSPERG, EDC4, SYNPO2, WDR19, GTPBP8, RPL31P19, AP001476.3, ZNF620, LIF-AS2, ATG5, AMH, ALDH3B1, RPL32P27, CDC7,
ENSG00000273272, COPS5P2, RCAN1, XPOTP1, ENSG00000255400, CEP164, KDM5B, EMILIN1, PRKRA, TFB2M, ENSG00000272407, AL355310.3, UBXN2A, CGREF1, MCF2L2, CCNC, AC044849.1, ENSG00000279446, USF3, CDC42EP3, CCDC28B, XYLT2, EBF4, NDRG1, ENSG00000279708,
SNHG18, MDFI, AL354836.1, AC013403.2, CCNDBP1, ENSG00000223672, DLG5, KMT2D, MRPL43, FREM2, SHISAL1, WDR89, TNFSF18, NAMPTP1, GABBR2, CPQ, AQP7, HSPA5, PSMD14, CSTPP1, AC125603.1, ENSG00000224361, ASPHD2, NAGPA, RIBC1,
AC007405.3, UTP20, CDK15, LOC105371279, APOLD1, NREP, MIMS1, RSPH3, NRG3, LYRM4, PPIL1, ANKRD50, FOXO4, TM4SF20, ENSG00000270344, DAND5, ENSG00000242759, ARRDC1, MIR548AI, AC018521.4, ENSG00000278708, MAP3K1, AGO2, MYBL2, ICOS,
SSC5D, RASA1, FERRY3, RPL21P82, WDR17, UNC5C, AL589642.2, ENSG00000236474, SPAG6, ENSG00000276538, APTX, PSORS1C2, ENSG00000261029, KRT18P59, SH3TC2, PIK3CD, ENSG00000238166, LUCAT1, TMEM161B-DT, RP2, LINC02139, AP005436.3, AC092807.3, C22orf39, MIR3663,
SPTBN5, FOXS1, AL022318.1, ENSG00000279611, ENSG00000232218, AP001453.1, SLMAP, SAP30L, MED7, AIFM2, ENSG00000270604, AC104961.1, ATP5PB, CLIP3, MYH11, POMT1, CUX1, REX1BD, MIR4733, AGBL5-AS1, AGFG2, ROM1, ROBO4, SLC47A2, RSPH1,
MAP3K5, ENSG00000232022, PRDX2, SDHAF1, FAM240A, CCT4, IFTAP, UVSSA, MYC, MMP25, HERC2, MSH3, ESRRB, ENSG00000238266, C8orf82, MKLN1, PTTG1, SLC29A4, NDUFB2, ENSG00000279369, STN1, DNAAF19, SPDYA, OAT, SLC30A3,
MRPS25, APBB2, CAMK2N1, RAB11FIP3, DIO2, KLHL42, USP27X-DT, LOC105370532, TNFSF13, ENSG00000215493, MS4A7, DLL1, FAF2, MRPL40, RNU6-957P, RPL34P13, WARS2-AS1, ERFE, OR6F1, RRN3, AL132712.1, HADH, CLASP2, TRAF2, PPP2CB,
ZNF892, ENSG00000176912, GMPPB, RAP1GAP2, BTF3L4, PES1, PHKA2, CNMD, AL133243.3, TTC17, RN7SL570P, IL33, ENSG00000253429, LINC03021, PPT2, PDE1C, RGMA, ANKRD9, ENSG00000267590, ENSG00000271474, F8, NSG2, KIRREL3, FSD1, ACAA2,
AMZ2, RILPL2, MRPS10, AC008676.1, ENSG00000279933, ZNF714, ENSG00000260526, TTLL7, SLC26A11, TMEM160, ARL4A, AC104521.1, ALG3, COG7, PNN-AS1, SYCE1L, SLC7A5P1, ENSG00000273596, WRAP73, CSNK1G3, C1orf198, GGCTP1, ANKRD29, STK32C, C4orf36,
TRGV9, TXNDC5, SNN, AC004854.2, OMA1, ZNF717, ENSG00000253669, CAPSL, ULBP3, NARS2, MIR93, PRPSAP1, CDK16, ZNF324, ENSG00000259475, TREX1, EFHC1, ZNF587B, MLH3, AP2B1, ARHGAP40, SHROOM2, TRIP6, WDR31, CD276,
ILK, ANO9, MFAP4, ZNF106, SUPT4H1, RNU6-559P, ARPP19, DMTF1-AS1, ENSG00000276229, EBLN3P, RNA5SP482, RPSAP57, ELMO3, DNAAF1, VWC2L, GPR108, MTND6P15, RAD21L1, ENSG00000242598, PPM1J, SPACA1, COL1A1, SETD6, PDLIM5, ENSG00000280893,
GDPD1, SRSF3, KDM8, MIOX, KCTD21-AS1, ZNF295-AS1, SIGMAR1, TMEM254, MT-CO3, AC008147.1, SPOUT1, ENSG00000112541, AC023632.6, SERPINE2, CD300LG, ZNF107, ENSG00000279672, AC115102.1, LRCH2, ECSIT, LSM12, MGAT4A, MYRFL, AP002761.2, ENSG00000229389,
ENSG00000267110, FERMT3, AK2, CCDC150, MKS1, CCDC66, GLYCTK, ENSG00000249407, GALK1, SEC23IP, AL353771.1, TTC39C, TSR3, GMNN, OSTC, STK11, IRAK1, MIR25, AC017104.1, AC135048.3, C12orf57, SMIM43, MARS2, MT-TF, TMEM164,
MIR15B, RTRAF, ENSG00000270209, NPIPB4, RPL30, ARHGEF38, TXNDC16, PABPC4, SPRYD4, JRK, LOC283299, DCDC2, RNU6-179P, PSMD1, AL390778.1, LOC105376174, RNU6-9, DRC3, FOXC2, AIMP2, ZNF852, CDK20, ENSG00000249650, ENSG00000215790, AL445685.1,
SYCP2, TSEN2, AC145285.6, EGLN2, FAM185A, ATP6V1G2, HOXB3, GOLT1A, CYP4X1, AGFG1, CYP4B1, SELENOF, ANKRD62, ARL4C, FKTN, NSL1, RGL3, ENSG00000270084, BPTF, GIPC1, HOTAIRM1, RBM12B-DT, ENSG00000256566, NIPAL2, KCNA2,
VPS13D, LINC02716, NAP1L2, GFI1B, CYTH3, ENSG00000255396, DENND5A, CTSH, LSM3, NPNT, DMKN, ENSG00000228043, NR1I3, CLMP, CC2D1B, AC006299.1, SYNC, VHL, ZNF345, CHCHD1, LACTB2-AS1, ZNF232, AC008897.2, ICE1, CYP3A4,
UMODL1, PRR3, RPL35A, ENSG00000276859, RASGRF1, ATP5MF-PTCD1, RBM48, JPX, IQCN, TTC7B, NRXN2, AUP1, SASH1, ENSG00000279306, AC073389.1, CEACAM19, ENSG00000230695, LRRC24, ENSG00000261595, AL441943.2, ENSG00000159247, MED30, ENSG00000258734, IQGAP1, DCUN1D3,
ZNF577, HPS6, GAN, AC104472.1, PLLP, ENSG00000267303, AL031767.1, ENSG00000277511, RTN1, GALK2, WDR44, IGF2, ECE1, MAMDC4, GFRA1, ENSG00000228918, MROH3P, AC074286.1, GINS1, LMBR1, SMARCE1P2, ENSG00000124593, MBP, ANKRD11, AC103702.1,
RN7SL834P, SEMA4C, DNAJB14, PPP3R1, KCNJ13, MIR4747, ST7-OT4, MAPK3, KPNA5, VCP, ARHGEF39, ENSG00000272734, LOC100652758, NDUFAF5, FNDC7, NEDD4L, PXN-AS1, CCND1, EWSR1, AP001107.2, FAM110C, MIR3912, LINC01013, LINC01843, AC008569.2,
ZNF25, PNPLA4, AC027277.2, NUP210, SOX12, ENSG00000279450, AGGF1, SCAMP1, PLGRKT, H1-2, ADI1, ENSG00000237027, NHEJ1, PRPF39, LOC100422641, ELP2, ENSG00000232096, ELOVL7, EEF1DP5, AC048344.4, AC005759.1, CENPW, PSEN2, ENSG00000248092, C19orf81,
ITGB8-AS1, ENSG00000270419, LRRC8D, GADD45A, MIR5680, RNF13, SMC6, TRIDDENT, ENSG00000228265, KRT10, ENSG00000204685, H1-3, ZNF239, OPLAH, EIF4E2, GPAT3, TBC1D13, NLRC5, MTF1, EI24, PLPP6, FOXD4L1, CYRIB, SNORA63B, ENSG00000260678,
TST, PRKAR2B, AC005625.1, TLK2, AC010761.6, PUS10, OR4G11P, LETMD1, FBXL19, KIF13A, CFAP65, LINC02898, PIMREG, P3H4, RPS21P1, UBE2Z, RN7SL444P, LRP1, CDK5RAP3, LINC02517, ENSG00000238287, PPP3CA-DT, RPS19BP1, C6orf47, SNORA14B,
WASHC2C, CIBAR1, HEATR5A-DT, ENSG00000258934, TRAJ47, ZNF730, PSMB4, MIR4669, AC011491.2, LINC02764, ENSG00000225979, DCLK1, MAGI1, STYXL2, CHMP4B, RBPMS2, MCOLN3, ENSG00000231547, GOLGA4-AS1, MYL9, ENSG00000259068, IGHV1OR21-1, ENSG00000259441, RELN, DPP3P2,
KCNK4, XPR1, LOC105376944, DMC1, ACTMAP, MNT, AC010333.3, MIR4261, FXYD5, ASB2, AP001267.1, ENSG00000257114, ZDHHC13, TRPV3, CHDH, LINC02199, CENPL, NTAQ1, KRT10-AS1, SULF2, DGUOK, SMCO4, NSUN6, PIGPP4, METTL25B,
ENSG00000250587, ATP6V1C2, SEPSECS, TAF1B, WASL, BEX5, CLDN8, FAM186B, ENSG00000258186, EXOC5, NPTX1, CEBPB, BZW1-AS1, AC013356.3, MIR190A, MORN4, CALU, SSH2, ZBTB7A, MLYCD, RPL21, DBNL, BCAP29, ROBO3, ZFP37

Factor: GATAD2B (GATA zinc finger domain containing 2B)
